GO term: epidermal growth factor receptor binding
Species: Drosophila melanogaster
Database: Gene Ontology annotations
Description: Binding to an epidermal growth factor receptor.
Identifier: GO:0005154
Synonyms: EGF receptor binding; EGFR binding; TGF-alpha receptor binding; TGFalpha receptor binding; transforming growth factor alpha receptor binding
Parent terms: is a growth factor receptor binding
Aspect: molecular function
Evidence codes: IBA biological aspect of ancestor; IDA direct assay; IEA electronic annotation; IMP mutant phenotype; IPI physical interaction

Genes annotated directly (10):
- aos (argos): enables, IDA PMID:10688656; IMP PMID:9531530
- drk (downstream of receptor kinase): enables, IPI with Egfr PMID:21340027; IBA; IEA
- ed (echinoid): enables, IPI with Egfr PMID:12835389
- grk (gurken): enables, IDA PMID:11782411; IDA (has input Egfr) PMID:11866425; IEA
- kek1 (kekkon 1): enables, IPI with Egfr PMID:10102272; IPI with Egfr PMID:12900463; IPI with Egfr PMID:15166146; IBA
- kek4 (kekkon 4): enables, IBA
- Krn (Keren): enables, IEA
- Shc (SHC-adaptor protein): enables, IDA (has input Egfr) PMID:7651398; IDA (has input Egfr; part of epidermal growth factor receptor signaling pathway) PMID:8943228
- spi (spitz): enables, IDA PMID:10688656; IDA (has input Egfr; part of epidermal growth factor receptor signaling pathway) PMID:20957186; IDA (part of epidermal growth factor receptor signaling pathway) PMID:7601354; IDA PMID:9531530; 1 more
- vn (vein): enables, IMP PMID:8824589; IDA PMID:9531530
